Organism: Homo sapiens
Source: ChEA3 tissue library, osteoblast
Content: genes co-expressed with the factor in samples of this tissue

Co-expressed genes (300):
POTEB, CICP8, RP11-798K23.3, HRG, AGXT, SLC26A8, FUT6, LRRTM4, IGHE, KRT18P67, ECM1P1, CST9L, OR56A4, TCP11X2, GOLGA6L22, MC2R, CH17-223I5.1, CT45A2, CT45A8, CTD-2343P13.1, GS1-594A7.5, KLK12, KRT8P30, OR10AK1P, OR10G2,
OR2B4P, OR3A4P, PABPC1P12, PHOX2B, RP11-75N20.2, RP6-29D12.2, SETP15, UBQLN1P1, ZNF70P1, ABC7-481722F1.1, ABC9-43961700F1.1, AC000111.4, AC004006.2, AC005034.2, AC005255.6, AC005626.3, AC007136.1, AC007568.1, AC009965.1, AC010095.6, AC010518.3, AC011233.2, AC011513.3, AC011515.2, AC012497.2,
AC016561.1, AC018693.5, AC068831.12, AC073464.6, AC078899.4, AC078974.2, AC079776.6, AC087499.9, AC090955.5, AC092570.1, AC092646.1, AC103563.7, AC104306.4, AC104389.32, AC104698.2, AC104843.4, AC105443.2, AC113618.2, AC114755.2, AC114973.1, AC117947.1, AC134915.1, AC136352.1, AC136616.2, AC144838.3,
ACTR3BP3, ADAM6, AF003529.2, AF146191.8, AFM, AGGF1P4, AL591704.7, AL591704.9, ANKRD26P2, AP000350.7, AP000351.4, AP000358.5, AP000563.2, AP000641.1, AP000648.6, AP003385.2, APOBEC1, APOBEC3AP1, ARHGAP42P3, ARL2BPP1, ARL2BPP5, ATP5MC1P1, ATP8A2P1, ACNATP, BCAS2P3,
BMI1P1, BMP15, BNIP3P31, BSPH1, BTF3P15, C1QBPP1, C1QL1P1, C2orf69P4, CABP2, CATSPER4, CCNB1IP1P2, CD24P2, CEACAM4, CEACAMP3, CH17-219N22.1, CH17-60O17.5, CHEK2P3, CHMP1AP1, CMB9-14B22.1, CNOT7P2, CRIP1P4, CRYGC, CTA-150C2.20, CTAG1B, CTB-31C7.3,
CTB-95B16.1, CTBP2P1, CTC-360J11.6, CTC-447K7.1, CTC-457E21.7, CTC-499B15.1, CTD-2014N11.2, CTD-2017D15.1, CTD-2117L12.3, CTD-2144E22.11, CTD-2151A2.3, CTD-2267G17.2, CTD-2324A24.2, CTD-2355J17.2, CTD-3020H12.3, CTHRC1P1, CUL4AP1, CXorf51A, CYB5AP5, CYCSP44, CYP2C58P, CYP4F36P, DEFA4, DEFB121, DPPA5P4,
DUSP21, DUX4L8, DUXAP2, DYNLL1P5, EEF1GP6, EIF5P2, ELK2AP, ELL2P2, ELL2P3, FABP3P2, FAM166AP7, FCF1P6, FGFR3P5, FGFR3P6, FOXR2, FSHB, FTH1P14, FTLP13, FXYD6P2, GAPDHP26, GDF2, GEMIN8P2, GP9, MAS1LP2, GS1-164F24.1,
GS1-383H3.6, GS1-388B5.4, GS1-388B5.6, GS1-466O4.2, GSTA12P, GU182353.1, GZMOP, HBBP1, HIGD1AP10, HIGD1AP15, HIGD1AP3, HINT2P1, H2BC1, H2BC2P, H4C7, HMGB1P15, HMGB1P32, HMGB1P45, HMGB3P19, HMGB3P27, HMGN2P21, HNRNPMP2, HOMER2P2, HSPA8P17, HSPE1P23,
HSPE1P24, IFNA6, IFNL2, IGHEP1, IGHV1-24, IGHV1OR15-3, IGHV3-13, IGHV3-20, IGHV3-33-2, IGHV3-36, IGHV3-53, IGHV3-71, IGHV4-4, IGHV4-61, IGHV6-1, IGHV7-27, IGHVII-1-1, IGHVII-33-1, IGHVII-44-2, IGHVII-60-1, IGHVII-78-1, IGHVIII-2-1, IGHVIII-25-1, IGHVIII-67-3, IGKV1D-16,
IGKV1D-32, IGKV1OR2-118, IGKV2-18, IGKV2-19, IGKV2-30, IGKV2-38, IGKV2D-23, IGKV2OR2-2, IGKV2OR2-7, IGKV2OR2-7D, IGKV2OR2-8, IGKV2OR22-4, IGKV3-31, IGKV3D-25, IGKV5-2, IGKV6D-41, IGLC5, IGLV1-40, IGLV2-11, IGLV2-18, IGLV3-12, IGLV3-13, IGLV3-2, IGLV3-30, IGLV3-31,
IGLV3-9, IGLV7-35, IGLV7-43, IGLVI-20, IGLVIV-64, IGLVVI-25-1, KB-288A10.17, KRT128P, KRT8P37, KRTAP10-13P, KRTAP12-3, KRTAP19-1, KRTAP24-1, KRTAP3-4P, KRTAP5-14P, KRTAP6-3, KRTAP9-2, KSR1P1, LCE3E, LDHBP3, LILRP1, LIN28AP2, LIPT1P1, LL22NC03-22A12.12, LL22NC03-24A12.9,
LL22NC03-30E12.11, LL22NC03-48A11.14, LRIT1, LUZP4P1, LY6G6F, LYZL4, MAGEB16, MAGEB6B, MAPRE1P3, MARK2P13, MBD3L1, MED15P3, METTL8P1, MRGPRX1, MRPS21P1, MTCO1P17, MTCO1P56, MTCO2P20, MTCO2P29, MTCO3P38, MTCO3P8, MTND1P21, MTND2P15, MTND2P22, MTND2P23

Transcription factor: HOXB13 (homeobox B13)
